BREMAZOCINE
Homo sapiens, Probes & Drugs

Targets (5):
- NPBWR1 (neuropeptides B and W receptor 1): biochemical pActivity 8.22
- OPRD1 (opioid receptor delta 1): biochemical pActivity 8.82
- OPRK1 (opioid receptor kappa 1): biochemical pActivity 10.4
- OPRM1 (opioid receptor mu 1): biochemical pActivity 9.1
- SIGMAR1 (sigma receptor chaperone 1): biochemical pActivity 6.64
